# release of sequestered calcium ion into cytosol (GO:0051209)

Organism: Homo sapiens
Source: miEAA, GO Annotations indirect mature

microRNAs (518):
hsa-miR-7847-3p, hsa-miR-4446-3p, hsa-miR-7154-3p, hsa-miR-30c-5p, hsa-miR-7977, hsa-miR-5692a, hsa-miR-3127-5p, hsa-miR-920, hsa-miR-640, hsa-miR-6870-5p, hsa-miR-217-5p, hsa-miR-4528, hsa-miR-1249-5p, hsa-miR-3192-5p, hsa-miR-103a-2-5p, hsa-miR-4452, hsa-miR-548aj-5p, hsa-miR-509-3-5p, hsa-miR-6717-5p, hsa-miR-544b, hsa-miR-503-5p, hsa-miR-3616-5p, hsa-miR-297, hsa-miR-3153, hsa-miR-331-3p,
hsa-miR-6825-5p, hsa-miR-501-3p, hsa-miR-6808-5p, hsa-miR-670-3p, hsa-miR-1914-3p, hsa-miR-18a-3p, hsa-miR-132-3p, hsa-miR-376a-3p, hsa-miR-4269, hsa-miR-4271, hsa-miR-186-5p, hsa-miR-3148, hsa-miR-490-3p, hsa-miR-513c-3p, hsa-miR-525-5p, hsa-miR-3158-5p, hsa-miR-605-3p, hsa-miR-30b-3p, hsa-miR-708-5p, hsa-miR-3606-3p, hsa-miR-6807-3p, hsa-miR-3180-5p, hsa-miR-6893-5p, hsa-miR-152-5p, hsa-miR-4309,
hsa-miR-744-5p, hsa-miR-4748, hsa-miR-6499-3p, hsa-miR-6875-3p, hsa-miR-615-3p, hsa-miR-765, hsa-miR-4793-5p, hsa-miR-3929, hsa-miR-1249-3p, hsa-miR-195-3p, hsa-miR-6510-5p, hsa-miR-6876-5p, hsa-miR-130b-3p, hsa-miR-1298-5p, hsa-miR-1276, hsa-miR-4676-5p, hsa-miR-34b-3p, hsa-miR-222-5p, hsa-miR-4476, hsa-miR-583, hsa-miR-7109-3p, hsa-let-7f-5p, hsa-miR-208a-5p, hsa-miR-7106-5p, hsa-miR-4717-3p,
hsa-miR-561-3p, hsa-miR-935, hsa-miR-7155-5p, hsa-miR-627-3p, hsa-miR-4768-3p, hsa-let-7g-5p, hsa-miR-4480, hsa-miR-4749-5p, hsa-miR-3202, hsa-miR-335-5p, hsa-miR-1284, hsa-miR-6083, hsa-miR-4723-5p, hsa-miR-766-5p, hsa-miR-545-3p, hsa-miR-25-3p, hsa-miR-4433a-3p, hsa-miR-338-5p, hsa-miR-423-3p, hsa-miR-8073, hsa-miR-6848-3p, hsa-miR-31-5p, hsa-miR-199a-3p, hsa-miR-4672, hsa-miR-485-5p,
hsa-miR-19a-3p, hsa-miR-371a-3p, hsa-miR-324-5p, hsa-miR-335-3p, hsa-miR-15a-5p, hsa-miR-28-5p, hsa-miR-145-3p, hsa-miR-646, hsa-miR-199a-5p, hsa-miR-20a-5p, hsa-miR-106b-5p, hsa-miR-4709-3p, hsa-miR-412-3p, hsa-miR-548p, hsa-miR-3611, hsa-miR-1468-3p, hsa-miR-140-5p, hsa-miR-369-3p, hsa-miR-573, hsa-miR-3129-5p, hsa-miR-4721, hsa-miR-2467-5p, hsa-miR-450a-1-3p, hsa-miR-4649-3p, hsa-miR-3609,
hsa-miR-6790-3p, hsa-miR-98-5p, hsa-miR-4683, hsa-miR-4802-3p, hsa-miR-4722-3p, hsa-miR-6781-5p, hsa-miR-6761-5p, hsa-miR-6783-5p, hsa-miR-6726-5p, hsa-miR-1343-5p, hsa-miR-509-5p, hsa-miR-483-3p, hsa-miR-548g-5p, hsa-miR-1827, hsa-miR-363-5p, hsa-miR-4295, hsa-miR-301b-3p, hsa-miR-3163, hsa-miR-22-3p, hsa-miR-4779, hsa-miR-4524a-5p, hsa-miR-4464, hsa-miR-3179, hsa-miR-6884-5p, hsa-miR-211-5p,
hsa-miR-141-3p, hsa-miR-3671, hsa-miR-4703-3p, hsa-miR-519c-3p, hsa-miR-9-5p, hsa-miR-6134, hsa-miR-376b-3p, hsa-miR-19b-3p, hsa-miR-515-3p, hsa-miR-4635, hsa-miR-4478, hsa-miR-4325, hsa-miR-4462, hsa-miR-6829-5p, hsa-miR-519e-3p, hsa-miR-671-5p, hsa-miR-892c-5p, hsa-miR-548ah-5p, hsa-miR-6500-3p, hsa-miR-6831-5p, hsa-miR-4466, hsa-miR-6867-5p, hsa-miR-519a-3p, hsa-miR-4458, hsa-miR-6788-5p,
hsa-miR-5688, hsa-miR-7112-5p, hsa-miR-30c-1-3p, hsa-miR-1268b, hsa-miR-301a-3p, hsa-miR-6888-5p, hsa-miR-1268a, hsa-miR-7846-3p, hsa-miR-21-5p, hsa-miR-448, hsa-miR-744-3p, hsa-miR-34c-5p, hsa-miR-144-3p, hsa-miR-590-5p, hsa-miR-6785-5p, hsa-let-7a-5p, hsa-miR-33b-3p, hsa-miR-3913-5p, hsa-miR-3162-3p, hsa-miR-3685, hsa-miR-152-3p, hsa-miR-2054, hsa-miR-378a-5p, hsa-miR-4729, hsa-miR-552-5p,
hsa-miR-149-5p, hsa-miR-26b-3p, hsa-miR-760, hsa-miR-302b-5p, hsa-miR-3659, hsa-miR-4643, hsa-miR-187-3p, hsa-miR-424-5p, hsa-miR-665, hsa-miR-203a-3p, hsa-miR-6504-3p, hsa-miR-1200, hsa-miR-1288-5p, hsa-miR-181b-2-3p, hsa-miR-4743-3p, hsa-miR-4710, hsa-miR-6741-5p, hsa-miR-16-5p, hsa-miR-1294, hsa-miR-10b-5p, hsa-miR-4284, hsa-miR-6074, hsa-miR-30c-2-3p, hsa-miR-197-3p, hsa-miR-208b-5p,
hsa-miR-4786-3p, hsa-miR-3194-5p, hsa-miR-4493, hsa-miR-222-3p, hsa-let-7d-5p, hsa-miR-6812-5p, hsa-miR-6832-3p, hsa-miR-3689a-3p, hsa-miR-6889-5p, hsa-miR-6768-5p, hsa-miR-103a-3p, hsa-miR-607, hsa-miR-4420, hsa-miR-6086, hsa-miR-520g-3p, hsa-miR-221-3p, hsa-miR-6864-3p, hsa-miR-6737-5p, hsa-miR-363-3p, hsa-miR-6799-5p, hsa-miR-93-5p, hsa-miR-580-3p, hsa-miR-3975, hsa-miR-6894-5p, hsa-miR-516b-5p,
hsa-miR-382-3p, hsa-miR-384, hsa-miR-328-3p, hsa-miR-4668-5p, hsa-miR-664a-5p, hsa-miR-6732-3p, hsa-miR-4743-5p, hsa-miR-7111-5p, hsa-miR-3927-3p, hsa-miR-504-5p, hsa-miR-520h, hsa-miR-4731-5p, hsa-miR-6786-5p, hsa-miR-526b-3p, hsa-miR-6747-5p, hsa-miR-451b, hsa-miR-3666, hsa-miR-223-5p, hsa-miR-519d-3p, hsa-miR-3692-3p, hsa-miR-6883-5p, hsa-miR-296-3p, hsa-miR-4307, hsa-miR-2682-3p, hsa-let-7c-5p,
hsa-miR-519b-3p, hsa-miR-940, hsa-miR-6797-5p, hsa-miR-7160-5p, hsa-miR-4789-3p, hsa-miR-4303, hsa-miR-6807-5p, hsa-miR-4659a-3p, hsa-miR-497-5p, hsa-miR-340-5p, hsa-miR-887-5p, hsa-miR-6727-3p, hsa-miR-17-3p, hsa-miR-10a-5p, hsa-miR-425-3p, hsa-miR-6885-3p, hsa-miR-8084, hsa-miR-383-5p, hsa-miR-5000-5p, hsa-miR-6838-5p, hsa-miR-1238-3p, hsa-miR-200c-3p, hsa-miR-155-3p, hsa-miR-5584-5p, hsa-miR-4670-3p,
hsa-miR-6752-3p, hsa-miR-150-5p, hsa-miR-6747-3p, hsa-miR-3674, hsa-miR-106a-5p, hsa-miR-6746-5p, hsa-miR-542-3p, hsa-miR-6733-5p, hsa-miR-4680-3p, hsa-miR-6819-5p, hsa-miR-3143, hsa-miR-6748-5p, hsa-miR-567, hsa-miR-608, hsa-miR-6778-3p, hsa-miR-5589-3p, hsa-miR-15b-5p, hsa-miR-5003-3p, hsa-miR-5591-5p, hsa-miR-195-5p, hsa-miR-675-5p, hsa-miR-6769a-5p, hsa-miR-186-3p, hsa-miR-3935, hsa-miR-484,
hsa-miR-3686, hsa-miR-4795-5p, hsa-miR-149-3p, hsa-miR-4329, hsa-miR-3672, hsa-miR-3135b, hsa-miR-324-3p, hsa-miR-6126, hsa-miR-548c-3p, hsa-miR-130a-3p, hsa-miR-5698, hsa-miR-502-3p, hsa-miR-6780b-5p, hsa-miR-8485, hsa-miR-3198, hsa-miR-4251, hsa-miR-4762-5p, hsa-miR-433-5p, hsa-miR-4306, hsa-miR-4796-3p, hsa-miR-6745, hsa-miR-4644, hsa-miR-6777-5p, hsa-miR-4487, hsa-miR-939-5p,
hsa-miR-548x-5p, hsa-miR-562, hsa-miR-26b-5p, hsa-miR-511-3p, hsa-miR-193b-3p, hsa-miR-4722-5p, hsa-miR-4277, hsa-miR-1976, hsa-miR-6715b-5p, hsa-miR-4533, hsa-miR-4698, hsa-miR-6851-5p, hsa-miR-101-3p, hsa-miR-7851-3p, hsa-miR-140-3p, hsa-miR-3667-3p, hsa-miR-6739-5p, hsa-miR-5010-3p, hsa-miR-7158-3p, hsa-miR-342-5p, hsa-let-7e-5p, hsa-miR-577, hsa-miR-6726-3p, hsa-miR-4474-3p, hsa-miR-4803,
hsa-miR-20b-5p, hsa-miR-6890-3p, hsa-miR-4324, hsa-miR-877-3p, hsa-miR-4438, hsa-miR-4651, hsa-miR-23a-3p, hsa-miR-23b-3p, hsa-miR-192-5p, hsa-miR-199b-3p, hsa-miR-1305, hsa-miR-3689c, hsa-miR-7-2-3p, hsa-miR-3614-5p, hsa-miR-3126-5p, hsa-miR-3529-3p, hsa-miR-4310, hsa-miR-185-5p, hsa-miR-494-3p, hsa-miR-6821-5p, hsa-miR-6853-3p, hsa-miR-4328, hsa-miR-423-5p, hsa-miR-466, hsa-miR-548aw,
hsa-miR-181c-3p, hsa-let-7b-5p, hsa-miR-1273h-5p, hsa-miR-7157-5p, hsa-miR-182-5p, hsa-miR-6843-3p, hsa-miR-5697, hsa-miR-4664-5p, hsa-miR-155-5p, hsa-miR-7-5p, hsa-miR-6089, hsa-miR-7-1-3p, hsa-miR-575, hsa-miR-449a, hsa-miR-107, hsa-miR-6734-3p, hsa-miR-495-3p, hsa-miR-3122, hsa-miR-215-5p, hsa-miR-1224-3p, hsa-miR-302c-5p, hsa-miR-582-5p, hsa-miR-6821-3p, hsa-miR-6771-5p, hsa-miR-4659b-3p,
hsa-miR-520a-5p, hsa-miR-6779-5p, hsa-miR-17-5p, hsa-miR-205-3p, hsa-miR-181b-3p, hsa-miR-708-3p, hsa-miR-4652-3p, hsa-miR-4706, hsa-miR-4539, hsa-miR-92b-3p, hsa-miR-24-3p, hsa-miR-1323, hsa-miR-1-3p, hsa-miR-92a-3p, hsa-miR-298, hsa-miR-454-3p, hsa-miR-377-5p, hsa-miR-383-3p, hsa-miR-6880-5p, hsa-miR-2113, hsa-miR-429, hsa-miR-936, hsa-miR-5582-5p, hsa-miR-1245b-5p, hsa-let-7i-5p,
hsa-miR-1193, hsa-miR-3142, hsa-miR-513a-3p, hsa-miR-196a-3p, hsa-miR-196a-5p, hsa-miR-759, hsa-miR-302a-5p, hsa-miR-548o-3p, hsa-miR-548f-5p, hsa-miR-200b-3p, hsa-miR-204-5p, hsa-miR-34a-5p, hsa-miR-3689b-3p, hsa-miR-506-5p, hsa-miR-4693-3p, hsa-miR-1206, hsa-miR-188-5p, hsa-miR-4418, hsa-miR-302d-5p, hsa-miR-600, hsa-miR-6769b-5p, hsa-miR-4725-3p, hsa-miR-3918, hsa-miR-218-5p, hsa-miR-6513-5p,
hsa-miR-5739, hsa-miR-4433b-3p, hsa-miR-200a-3p, hsa-miR-4291, hsa-miR-128-3p, hsa-miR-6741-3p, hsa-miR-4716-3p, hsa-miR-584-3p, hsa-miR-4524b-5p, hsa-miR-2278, hsa-miR-8065, hsa-miR-6502-3p, hsa-miR-4653-3p, hsa-miR-3689d, hsa-miR-6781-3p, hsa-miR-367-3p, hsa-miR-6780a-5p, hsa-miR-7108-5p, hsa-miR-221-5p, hsa-miR-202-3p, hsa-miR-5695, hsa-miR-3691-3p, hsa-miR-6890-5p, hsa-miR-3188, hsa-miR-3139,
hsa-miR-4794, hsa-miR-32-5p, hsa-miR-6875-5p, hsa-miR-203a-5p, hsa-miR-6804-5p, hsa-miR-4300, hsa-miR-378a-3p, hsa-miR-5192, hsa-miR-4500, hsa-miR-5683, hsa-miR-148b-3p, hsa-miR-1913, hsa-miR-4728-5p, hsa-miR-8053, hsa-miR-3973, hsa-miR-6866-3p, hsa-miR-6858-3p, hsa-miR-6794-5p
